# Hoxb4 (homeobox B4)

Organism: Mus musculus
Source: TFLink, small-scale evidence

Targets (4):
- Cd34 (CD34 antigen): inferred by curator [TRRUST]; PMID 20404135, 29087512
- Ptprc (protein tyrosine phosphatase receptor type C): inferred by curator [TRRUST]; PMID 20404135, 29087512
- Rarb (retinoic acid receptor, beta): inferred by curator [TRED, TRRUST]; PMID 15634700, 17202159, 29087512
- Sox4 (SRY (sex determining region Y)-box 4): chromatin immunoprecipitation assay, inferred by curator [GTRD, TRRUST]; PMID 20404135, 29087512, 27924024
